Pitt-Hopkins-like syndrome 2
Homo sapiens, Alliance of Genome Resources disease annotations

A syndromic intellectual disability characterized by developmental delay and intellectual disability with many patients also displaying infantile hypotonia and autistic features that has material basis in compound heterozygous or homozygous mutation in the NRXN1 gene on chromosome 2p16.3.

Identifier: DOID:0111332
Synonyms: NRXN1-RELATED SEVERE NEURODEVELOPMENTAL DISORDER-MOTOR STEREOTYPIES-CHRONIC CONSTIPATION-SLEEP-WAKE CYCLE DISTURBANCE; PTHSL2
Parent terms: is a autosomal recessive disease; is a syndromic intellectual disability; is a Pitt-Hopkins syndrome
Evidence codes: IAGP association of genotype and phenotype

Associated genes (1):
- NRXN1 (neurexin 1): implicated, IAGP
